RXFP2 (Homo sapiens): relations recorded in MSigDB transcription factor motif sets

RXFP2 has its expression controlled by HNF1A; JUN; LEF1; TBP.